Organism: Macaca mulatta
Source: Gene Ontology annotations
Aspect: biological process
Evidence codes: IEA electronic annotation

Genes annotated directly (1):
- SARM1 (sterile alpha and TIR motif containing 1): involved in, IEA

GO term: negative regulation of MyD88-independent toll-like receptor signaling pathway
Any process that stops, prevents, or reduces the frequency, rate, or extent of MyD88-independent toll-like receptor signaling pathway.
Identifier: GO:0034128
Synonyms: negative regulation of MyD88-independent TLR signaling pathway; negative regulation of MyD88-independent toll-like receptor signalling pathway
Parent terms: is a negative regulation of toll-like receptor signaling pathway; is a regulation of MyD88-independent toll-like receptor signaling pathway
Regulates: negatively regulates MyD88-independent toll-like receptor signaling pathway
